Organism: Homo sapiens
Source: GTRD 20.06 (part 1 of 8)
Method: at least one ChIP-seq meta-cluster of the factor in the promoter, -1000 to +100 bp from the transcription start site

Bound genes (21010):
7SK, A1BG, A2M, A2M-AS1, A2ML1, A3GALT2, AAAS, AACS, AADAC, AADACP1, AADAT, AAGAB, AAK1, AAMDC, AAMP, AANAT, AAR2, AARS1, AARS2, AARSD1, AASDH, AASDHPPT, AASS, AATF, ABALON,
ABAT, ABCA11P, ABCA12, ABCA15P, ABCA17P, ABCA2, ABCA3, ABCA4, ABCA5, ABCA6, ABCA7, ABCA8, ABCA9, ABCA9-AS1, ABCB1, ABCB10, ABCB4, ABCB5, ABCB6, ABCB8, ABCB9, ABCC10, ABCC12, ABCC2, ABCC3,
ABCC4, ABCC5, ABCC5-AS1, ABCC6, ABCD3, ABCD4, ABCE1, ABCF1, ABCF2, ABCF3, ABCG1, ABHD1, ABHD10, ABHD11, ABHD12, ABHD12B, ABHD13, ABHD14A, ABHD14A-ACY1, ABHD14B, ABHD15, ABHD16A, ABHD17A, ABHD17B, ABHD18,
ABHD2, ABHD3, ABHD4, ABHD5, ABHD6, ABHD8, ABI1, ABI2, ABI3BP, ABITRAM, ABL1, ABL2, ABLIM1, ABLIM2, ABLIM3, ABR, ABRA, ABRAXAS1, ABRAXAS1P1, ABRAXAS2, ABT1, ABTB1, ABTB2, ABTB3, AC000120.1,
AC001226.1, AC002310.2, AC002310.4, AC002347.2, AC002384.1, AC002428.1, AC002456.1, AC002470.1, AC002553.1, AC002553.2, AC002558.2, AC003009.1, AC003092.1, AC003101.2, AC003102.1, AC003681.1, AC003986.1, AC003988.1, AC003991.1, AC004083.1, AC004147.5, AC004156.1, AC004160.1, AC004233.1, AC004233.2,
AC004233.3, AC004241.3, AC004241.4, AC004471.1, AC004477.3, AC004520.1, AC004528.2, AC004543.1, AC004584.1, AC004672.2, AC004771.3, AC004771.4, AC004801.6, AC004803.1, AC004817.2, AC004817.3, AC004832.4, AC004837.2, AC004837.3, AC004839.2, AC004854.2, AC004870.4, AC004875.1, AC004908.2, AC004917.1,
AC004943.3, AC004946.2, AC004948.1, AC005005.3, AC005014.2, AC005021.1, AC005034.2, AC005034.5, AC005046.1, AC005144.1, AC005224.2, AC005229.4, AC005256.1, AC005277.1, AC005288.1, AC005304.1, AC005304.2, AC005304.3, AC005324.5, AC005332.1, AC005332.2, AC005332.4, AC005342.1, AC005355.1, AC005381.1,
AC005486.1, AC005520.3, AC005520.5, AC005537.1, AC005538.1, AC005546.1, AC005562.1, AC005606.1, AC005609.5, AC005614.1, AC005618.2, AC005632.3, AC005696.1, AC005696.2, AC005703.4, AC005726.1, AC005726.3, AC005730.3, AC005740.4, AC005759.1, AC005779.2, AC005785.1, AC005786.2, AC005789.1, AC005828.2,
AC005828.4, AC005837.4, AC005856.1, AC005899.5, AC005899.6, AC005906.2, AC005912.2, AC005920.2, AC005921.2, AC005944.1, AC005954.1, AC005993.1, AC006037.1, AC006042.4, AC006058.3, AC006141.1, AC006159.1, AC006213.2, AC006213.4, AC006238.1, AC006369.2, AC006435.1, AC006441.3, AC006449.6, AC006460.1,
AC006480.2, AC006482.1, AC006483.2, AC006504.7, AC006547.2, AC006566.1, AC006947.1, AC006974.2, AC007001.1, AC007014.2, AC007029.1, AC007100.1, AC007114.2, AC007216.2, AC007216.3, AC007249.1, AC007250.1, AC007283.1, AC007298.1, AC007314.1, AC007378.1, AC007405.3, AC007406.5, AC007448.3, AC007491.1,
AC007493.2, AC007513.1, AC007527.1, AC007540.1, AC007546.1, AC007566.1, AC007599.2, AC007610.2, AC007619.1, AC007620.2, AC007655.1, AC007663.3, AC007671.1, AC007679.1, AC007684.2, AC007686.2, AC007686.3, AC007687.1, AC007795.1, AC007823.1, AC007834.1, AC007848.2, AC007849.1, AC007878.1, AC007881.3,
AC007906.1, AC007922.1, AC007950.2, AC007953.1, AC008026.3, AC008033.3, AC008063.2, AC008080.3, AC008083.2, AC008083.4, AC008103.1, AC008115.1, AC008115.3, AC008121.3, AC008147.1, AC008264.2, AC008395.1, AC008406.3, AC008438.2, AC008443.4, AC008494.2, AC008494.3, AC008537.2, AC008537.4, AC008567.2,
AC008569.1, AC008569.2, AC008572.1, AC008581.1, AC008592.2, AC008608.2, AC008622.2, AC008652.1, AC008667.4, AC008669.1, AC008686.1, AC008705.2, AC008731.1, AC008735.2, AC008738.1, AC008750.5, AC008760.2, AC008764.6, AC008875.1, AC008877.1, AC008894.1, AC008897.2, AC008897.3, AC008906.1, AC008906.2,
AC008937.1, AC008957.2, AC009032.1, AC009053.2, AC009054.2, AC009065.1, AC009065.5, AC009065.6, AC009065.7, AC009075.1, AC009088.2, AC009090.1, AC009090.3, AC009095.1, AC009097.4, AC009118.3, AC009120.2, AC009126.1, AC009133.2, AC009133.4, AC009163.7, AC009248.2, AC009269.4, AC009269.5, AC009271.1,
AC009276.1, AC009303.3, AC009309.1, AC009365.4, AC009411.1, AC009432.1, AC009468.2, AC009478.1, AC009486.1, AC009495.2, AC009495.3, AC009511.1, AC009522.1, AC009720.1, AC009806.1, AC009812.1, AC009831.1, AC009948.3, AC009950.1, AC009951.5, AC009961.1, AC009970.1, AC009975.2, AC010082.1, AC010099.4,
AC010181.2, AC010183.1, AC010198.1, AC010205.1, AC010245.2, AC010261.1, AC010271.2, AC010273.3, AC010319.3, AC010319.5, AC010325.2, AC010327.5, AC010336.1, AC010336.3, AC010401.1, AC010451.1, AC010451.3, AC010463.3, AC010468.2, AC010485.1, AC010504.1, AC010519.1, AC010531.3, AC010531.5, AC010542.4,
AC010542.5, AC010632.1, AC010634.1, AC010654.1, AC010735.2, AC010761.1, AC010761.2, AC010761.3, AC010776.3, AC010834.3, AC010907.1, AC010907.2, AC010913.1, AC010973.2, AC010974.1, AC010976.1, AC010980.1, AC010983.1, AC010997.3, AC010998.2, AC010999.1, AC011131.1, AC011257.1, AC011287.1, AC011373.1,
AC011374.2, AC011379.1, AC011445.2, AC011468.5, AC011471.2, AC011491.3, AC011495.3, AC011498.1, AC011500.3, AC011511.3, AC011525.1, AC011595.2, AC011601.1, AC011632.1, AC011731.1, AC011747.2, AC011753.2, AC011773.1, AC011815.1, AC011933.2, AC011939.2, AC011939.3, AC011978.2, AC011997.1, AC012038.1,
AC012038.2, AC012055.2, AC012073.1, AC012150.1, AC012181.1, AC012181.2, AC012184.1, AC012213.4, AC012254.1, AC012313.7, AC012313.9, AC012358.1, AC012358.3, AC012363.1, AC012368.1, AC012456.1, AC012462.2, AC012467.1, AC012485.2, AC012531.1, AC012555.2, AC012557.1, AC012564.1, AC012615.1, AC012615.2,
AC012640.1, AC012668.2, AC012676.1, AC012676.3, AC012676.4, AC013286.1, AC013356.3, AC013391.2, AC013394.1, AC013451.2, AC013452.2, AC013468.1, AC013472.2, AC013546.1, AC013549.3, AC013565.3, AC013726.1, AC015540.1, AC015574.1, AC015674.1, AC015726.1, AC015727.1, AC015795.1, AC015802.5, AC015813.1,
AC015813.4, AC015818.2, AC015849.2, AC015849.3, AC015849.4, AC015853.1, AC015871.4, AC015909.4, AC015911.2, AC015912.1, AC015912.3, AC015923.1, AC015936.2, AC015987.1, AC016027.1, AC016257.1, AC016394.2, AC016542.1, AC016586.1, AC016687.2, AC016700.3, AC016722.1, AC016722.3, AC016737.1, AC016738.1,
AC016746.1, AC016751.1, AC016751.2, AC016773.1, AC016831.1, AC016831.5, AC016907.2, AC016949.1, AC016999.1, AC017048.3, AC017071.1, AC017083.1, AC017083.2, AC017104.1, AC017104.3, AC018511.1, AC018511.2, AC018521.2, AC018553.2, AC018638.7, AC018645.3, AC018648.1, AC018653.1, AC018653.3, AC018680.1,
AC018690.1, AC018695.2, AC018716.1, AC018752.1, AC018761.3, AC018761.4, AC018766.1, AC018767.1, AC018926.1, AC018926.2, AC018926.3, AC019080.5, AC019103.1, AC019130.1, AC019131.1, AC019131.2, AC019186.1, AC019193.2, AC019197.1, AC019211.1, AC019254.1, AC019257.2, AC020558.1, AC020611.2, AC020656.1,
AC020658.4, AC020659.2, AC020743.1, AC020765.2, AC020900.1, AC020905.1, AC020914.1, AC020978.1, AC020978.4, AC020978.6, AC020978.7, AC021016.3, AC021224.1, AC021483.1, AC021739.2, AC021818.1, AC022001.2, AC022001.3, AC022081.1, AC022087.1, AC022098.4, AC022154.1, AC022167.1, AC022167.2, AC022201.2,
AC022211.3, AC022364.1, AC022400.4, AC022405.1, AC022431.1, AC022509.3, AC022509.4, AC022558.1, AC022558.3, AC022613.2, AC022706.1, AC022778.1, AC022893.1, AC022893.2, AC022893.3, AC022915.3, AC022916.1, AC022960.2, AC022973.4, AC023051.1, AC023137.1, AC023310.4, AC023389.1, AC023481.1, AC023509.3,
AC023632.5, AC023632.6, AC023669.2, AC023790.2, AC023908.1, AC024060.1, AC024075.3, AC024267.6, AC024270.2, AC024560.3, AC024575.1, AC024614.4, AC024884.2, AC025031.3, AC025031.4, AC025162.1, AC025162.2, AC025171.4, AC025176.1, AC025178.1, AC025257.1, AC025262.1, AC025283.2, AC025423.1, AC025423.4,
AC025442.1, AC025465.1, AC025521.1, AC025576.2, AC025754.1, AC025766.1, AC025947.1, AC026124.1, AC026124.2, AC026191.1, AC026202.2, AC026202.3, AC026333.3, AC026355.3, AC026367.2, AC026367.3, AC026391.1, AC026401.2, AC026458.2, AC026464.2, AC026470.2, AC026470.3, AC026474.1, AC026691.1, AC026740.1,
AC026741.1, AC026780.1, AC026785.2, AC026785.3, AC026790.1, AC026803.2, AC026954.3, AC027018.1, AC027031.2, AC027088.1, AC027228.2, AC027288.1, AC027307.1, AC027307.3, AC027343.1, AC027373.1, AC027514.1, AC027601.3, AC027607.1, AC027644.3, AC027682.3, AC027682.5, AC027682.6, AC027763.2, AC027796.1,
AC034102.3, AC034102.4, AC034102.6, AC034198.2, AC036214.2, AC037487.1, AC037487.2, AC040977.1, AC044840.1, AC044849.1, AC046130.2, AC048341.2, AC051619.7, AC051619.8, AC051649.1, AC053503.5, AC055764.2, AC055811.3, AC055822.1, AC058791.1, AC060765.1, AC060766.6, AC062004.1, AC062015.1, AC062032.1,
AC062039.1, AC063948.1, AC063965.1, AC063979.2, AC064801.1, AC064802.1, AC064807.2, AC064807.3, AC064836.2, AC064836.3, AC064852.1, AC064874.1, AC067747.1, AC067750.1, AC067751.1, AC067930.1, AC067945.2, AC068025.1, AC068196.1, AC068234.3, AC068385.1, AC068389.1, AC068389.2, AC068473.2, AC068473.5,
AC068599.1, AC068672.1, AC068672.3, AC068675.1, AC068724.1, AC068768.1, AC068790.3, AC068790.4, AC068790.5, AC068790.6, AC068831.6, AC068888.2, AC068987.2, AC068993.2, AC069023.1, AC069079.1, AC069209.1, AC069213.1, AC069222.1, AC069234.5, AC069280.1, AC069366.2, AC069444.1, AC069542.2, AC072039.2,
AC072062.1, AC073046.1, AC073050.1, AC073052.2, AC073263.2, AC073283.2, AC073288.1, AC073333.1, AC073389.1, AC073476.4, AC073486.1, AC073508.3, AC073575.2, AC073626.1, AC073641.1, AC073651.1, AC073842.2, AC073848.1, AC073864.1, AC073896.5, AC073957.1, AC074029.3, AC074032.1, AC074044.1, AC074212.1,
AC074286.1, AC074327.1, AC078778.1, AC078795.2, AC078795.3, AC078842.1, AC078842.2, AC078846.1, AC078850.2, AC078883.2, AC078909.1, AC078909.2, AC078929.1, AC079070.1, AC079075.1, AC079148.1, AC079174.1, AC079203.2, AC079209.2, AC079305.1, AC079305.3, AC079313.2, AC079322.1, AC079328.2, AC079352.1,
AC079447.1, AC079598.1, AC079610.1, AC079684.1, AC079760.1, AC079790.1, AC079793.1, AC079801.1, AC079906.1, AC079915.1, AC079942.1, AC080011.1, AC080013.4, AC080013.5, AC080013.6, AC080075.1, AC080078.1, AC080129.1, AC080162.1, AC080188.1, AC083801.2, AC083806.3, AC083843.2, AC083862.2, AC083880.1,
AC083900.1, AC084018.1, AC084018.2, AC084036.1, AC084082.1, AC084211.1, AC084398.2, AC084781.2, AC084782.1, AC084809.1, AC084824.3, AC084824.5, AC084871.1, AC084876.1, AC087164.1, AC087190.1, AC087190.2, AC087190.3, AC087235.2, AC087239.1, AC087241.4, AC087276.1, AC087276.2, AC087286.4, AC087289.2,
AC087289.5, AC087362.2, AC087388.1, AC087501.4, AC087521.3, AC087521.4, AC087588.2, AC087623.2, AC087664.1, AC087672.1, AC087721.1, AC087741.2, AC087742.1, AC087752.3, AC087752.4, AC087897.2, AC089984.1, AC089987.2, AC090023.2, AC090116.1, AC090181.2, AC090229.1, AC090236.2, AC090358.1, AC090360.1,
AC090409.2, AC090425.3, AC090527.3, AC090572.3, AC090587.2, AC090607.5, AC090617.1, AC090617.2, AC090617.3, AC090651.1, AC090679.2, AC090772.2, AC090774.2, AC090791.1, AC090826.2, AC090844.2, AC090912.1, AC090948.1, AC090948.2, AC090970.1, AC090970.2, AC090971.1, AC091133.1, AC091133.3, AC091152.2,
AC091212.1, AC091231.1, AC091271.1, AC091489.1, AC091544.4, AC091563.1, AC091564.2, AC091564.3, AC091564.6, AC091588.1, AC091736.1, AC091891.1, AC091917.1, AC091917.2, AC091932.1, AC091965.1, AC091979.1, AC092059.1, AC092067.1, AC092069.1, AC092112.1, AC092120.1, AC092139.1, AC092140.2, AC092143.2,
AC092155.1, AC092171.4, AC092265.1, AC092279.1, AC092338.1, AC092354.2, AC092364.1, AC092422.1, AC092436.3, AC092590.1, AC092611.3, AC092620.2, AC092667.1, AC092718.5, AC092720.1, AC092800.1, AC092802.2, AC092807.3, AC092813.2, AC092849.2, AC092916.1, AC092924.1, AC092944.1, AC092953.2, AC092966.1,
AC093010.3, AC093157.2, AC093249.2, AC093278.2, AC093283.1, AC093424.1, AC093459.1, AC093484.4, AC093503.1, AC093503.2, AC093512.1, AC093620.1, AC093627.3, AC093668.2, AC093677.2, AC093732.2, AC093788.1, AC093799.1, AC093865.1, AC093871.1, AC093904.1, AC093911.1, AC095057.3, AC096536.2, AC096558.2,
AC096586.2, AC096649.1, AC096772.1, AC096920.1, AC097358.2, AC097461.1, AC097532.2, AC097639.1, AC097724.1, AC098614.1, AC098850.2, AC098934.4, AC099063.1, AC099343.2, AC099508.1, AC099518.2, AC099681.2, AC099811.4, AC099811.5, AC100774.1, AC100778.1, AC100791.1, AC100793.2, AC100793.4, AC100797.1,
AC100821.2, AC100835.1, AC100861.2, AC102797.1, AC102945.1, AC103591.3, AC103691.2, AC103726.1, AC103739.1, AC103739.2, AC103740.2, AC103858.2, AC103876.1, AC103952.1, AC103993.1, AC104036.1, AC104051.1, AC104123.1, AC104135.1, AC104170.2, AC104184.1, AC104187.1, AC104411.1, AC104461.1, AC104472.1,
AC104532.2, AC104564.2, AC104564.4, AC104653.2, AC104662.2, AC104695.4, AC104777.1, AC104785.1, AC104793.1, AC104823.1, AC104984.1, AC104984.3, AC104984.5, AC105020.6, AC105094.2, AC105105.2, AC105105.3, AC105137.2, AC105177.1, AC105180.1, AC105265.4, AC106028.2, AC106028.5, AC106037.3, AC106052.1,
AC106732.1, AC106739.1, AC106791.2, AC106820.4, AC106873.1, AC106874.1, AC106900.1, AC107021.1, AC107027.3, AC107068.1, AC107214.2, AC107375.1, AC107909.1, AC107926.1, AC107958.3, AC107980.1, AC107982.2, AC108002.1, AC108058.1, AC108134.2, AC108136.1, AC108142.1, AC108449.1, AC108488.1, AC108673.3,
AC108676.1, AC108681.1, AC108693.2, AC108727.1, AC108751.4, AC108865.1, AC109347.2, AC109439.2, AC109454.2, AC109492.1, AC109992.2, AC110285.2, AC110285.6, AC110716.1, AC110769.1, AC110769.2, AC110792.2, AC111149.2, AC112211.1, AC112220.2, AC112236.2, AC112491.1, AC112503.2, AC112512.1, AC112721.2,
AC112907.1, AC112907.3, AC113139.1, AC113143.1, AC113355.1, AC113398.2, AC114271.1, AC114284.1, AC114401.1, AC114546.2, AC114812.2, AC114877.1, AC114956.1, AC114956.3, AC115102.1, AC115618.1, AC115989.1, AC116025.2, AC116096.1, AC116312.1, AC116609.2, AC116913.1, AC117383.1, AC117386.2, AC117394.2,
AC117430.1, AC117465.1, AC117490.2, AC117944.1, AC118553.1, AC118754.2, AC119800.1, AC120024.1, AC120053.1, AC120114.2, AC120498.9, AC121320.1, AC121338.1, AC121338.2, AC122129.2, AC122710.1, AC122719.2, AC124045.1, AC124057.1, AC124283.1, AC124283.3, AC125257.2, AC125494.1, AC125611.3, AC125613.1,
AC126118.1, AC126323.3, AC126323.6, AC126365.1, AC126773.6, AC127002.2, AC127024.2, AC127024.4, AC127024.5, AC127029.2, AC127502.2, AC127522.1, AC127537.1, AC127540.1, AC128687.2, AC129492.2, AC130324.1, AC130324.3, AC130343.2, AC130456.4, AC130650.1, AC130651.1, AC130895.1, AC131159.1, AC131235.3,
AC131274.1, AC131649.1, AC131902.1, AC131934.1, AC131956.2, AC132192.1, AC132219.1, AC132872.1, AC132872.3, AC133485.5, AC133528.1, AC133550.2, AC133550.3, AC133865.1, AC134043.2, AC134349.1, AC134772.1, AC134978.1, AC135048.2, AC135048.3, AC135050.3, AC135050.4, AC135050.5, AC135178.4, AC135457.1,
AC135507.1, AC137590.2, AC137630.2, AC137630.3, AC137834.2, AC138057.1, AC138207.4, AC138331.1, AC138393.3, AC138466.1, AC138512.1, AC138761.4, AC138811.1, AC138932.2, AC138932.5, AC138956.2, AC139149.1, AC139493.2, AC139887.1, AC142472.1, AC144450.1, AC145207.2, AC145285.2, AC145285.3, AC145285.6,
AC145423.3, AC147067.1, AC148477.2, AC211476.2, AC233266.2, AC233992.1, AC233992.3, AC234772.2, AC239800.2, AC239803.1, AC239868.3, AC242426.2, AC242426.3, AC243571.2, AC243585.2, AC243773.1, AC243961.1, AC244197.2, AC244502.3, AC244517.1, AC244517.11, AC245014.3, AC245052.1, AC245140.2, AC245884.1,
AC246785.3, AC254629.1, ACAA1, ACAA2, ACACA, ACACB, ACAD10, ACAD11, ACAD8, ACAD9, ACADL, ACADM, ACADSB, ACADVL, ACAP1, ACAP2, ACAP3, ACAT1, ACAT2, ACBD3, ACBD4, ACBD5, ACCS, ACD, ACIN1,
ACKR2, ACLY, ACO2, ACOT13, ACOT7, ACOT8, ACOT9, ACOX1, ACOX2, ACOX3, ACOXL, ACOXL-AS1, ACP1, ACP2, ACP3, ACSBG2, ACSF2, ACSF3, ACSL1, ACSL3, ACSL4, ACSL5, ACSL6, ACSM3, ACSS2,
ACTA2, ACTA2-AS1, ACTB, ACTG1, ACTG1P21, ACTG1P24, ACTG1P25, ACTL6A, ACTL6B, ACTMAP, ACTN1, ACTN1-DT, ACTN4, ACTR10, ACTR1B, ACTR2, ACTR3, ACTR3-AS1, ACTR3C, ACTR5, ACTR6, ACTR8, ACVR1, ACVR1B, ACVR1C,
ACVR2A, ACVR2B, ACVR2B-AS1, ACY1, ACYP2, AD000671.3, ADAD1, ADAM10, ADAM11, ADAM12, ADAM15, ADAM17, ADAM19, ADAM22, ADAM29, ADAM32, ADAM8, ADAM9, ADAMTS16-AS1, ADAMTS16-DT, ADAMTS18, ADAMTS20, ADAMTS6, ADAMTS9, ADAMTS9-AS1,
ADAMTS9-AS2, ADAMTSL1, ADAMTSL5, ADAP1, ADAP2, ADAR, ADARB1, ADARB2-AS1, ADAT1, ADAT2, ADAT3, ADCK2, ADCK5, ADCY10, ADCY3, ADCY6, ADCY6-DT, ADCY7, ADCY9, ADD1, ADD3, ADD3-AS1, ADGB, ADGB-DT, ADGRA3,
ADGRB2, ADGRB3, ADGRD1, ADGRE1, ADGRE3, ADGRE5, ADGRF3, ADGRF4, ADGRF5, ADGRG1, ADGRG6, ADGRL1, ADGRL1-AS1, ADGRL2, ADGRL3, ADGRL4, ADGRV1, ADH5, ADH5P2, ADHFE1, ADI1, ADIG, ADIPOR1, ADIPOR2, ADISSP,
ADK, ADM, ADNP, ADNP-AS1, ADNP2, ADO, ADORA2B, ADORA3, ADPGK, ADPGK-AS1, ADPRHL1, ADPRM, ADPRS, ADRA2A, ADRM1, ADSL, ADSS1, ADSS2, ADTRP, AEBP2, AEN, AF107885.2, AF111167.1, AF129075.2, AF129408.1,
AF213884.3, AF240627.1, AFAP1, AFDN, AFF1, AFF3, AFF4, AFF4-DT, AFG1L, AFG2A, AFG2B, AFG3L1P, AFG3L2, AFMID, AFTPH, AGA, AGAP1, AGAP1-IT1, AGAP11, AGAP1P2, AGAP3, AGAP4, AGAP6, AGBL1, AGBL2,
AGBL3, AGBL5, AGBL5-AS1, AGER, AGFG1, AGK, AGK-DT, AGL, AGO1, AGO2, AGO3, AGO4, AGPAT1, AGPAT2, AGPAT3, AGPAT4, AGPAT5, AGPS, AGPS-DT, AGRN, AGTPBP1, AGTR1, AGTRAP, AHCTF1, AHCY,
AHCYL1, AHCYL2, AHDC1, AHI1, AHI1-DT, AHNAK, AHNAK2, AHRR, AHSA1, AHSA2P, AIDA, AIFM1, AIG1, AIG1P1, AIM2, AIMP1, AIMP2, AIRIM, AIRN, AJ003147.1, AJ003147.2, AJ009632.2, AJAP1, AJUBA, AK1,
AK2, AK3, AK3P3, AK3P4, AK4, AK5, AK6, AK7, AK9, AKAP1, AKAP1-DT, AKAP10, AKAP11, AKAP13, AKAP19, AKAP2, AKAP3, AKAP6, AKAP7, AKAP8, AKAP8L, AKAP9, AKIP1, AKIRIN1, AKIRIN1P1,
AKIRIN2, AKR1A1, AKR1B10, AKR1C3, AKR1D1, AKR1E2, AKR7A2, AKR7L, AKT1, AKT1S1, AKT2, AKT3, AKTIP, AL008635.1, AL008718.2, AL008723.1, AL009181.1, AL020996.1, AL020997.2, AL021153.1, AL021408.1, AL021578.1, AL021707.3, AL021707.5, AL021707.8,
AL021878.2, AL022067.1, AL022157.1, AL022313.4, AL022328.1, AL022329.2, AL023584.1, AL023584.2, AL023693.1, AL023803.3, AL023806.1, AL023881.1, AL031056.1, AL031123.2, AL031186.1, AL031275.1, AL031289.1, AL031432.3, AL031600.3, AL031651.2, AL031665.2, AL031668.1, AL031710.2, AL031772.1, AL031775.1,
AL031775.2, AL031963.1, AL033379.1, AL033384.2, AL033504.1, AL033528.2, AL034374.1, AL034428.1, AL035409.1, AL035420.3, AL035427.1, AL035461.2, AL049648.1, AL049780.1, AL049780.2, AL049796.1, AL049871.1, AL050343.2, AL050402.1, AL050403.2, AL078581.4, AL079304.1, AL080276.2, AL080317.1, AL096701.3,
AL109610.1, AL109614.1, AL109659.1, AL109811.1, AL109811.2, AL109811.4, AL109837.2, AL109976.1, AL110292.1, AL117339.4, AL117350.1, AL117379.1, AL118556.1, AL118558.3, AL121655.1, AL121672.3, AL121748.1, AL121761.1, AL121772.3, AL121782.1, AL121852.1, AL121906.1, AL121944.1, AL121989.1, AL122008.1,
AL122035.2, AL122125.1, AL132642.1, AL132656.3, AL132765.2, AL132819.1, AL132857.1, AL133167.1, AL133215.1, AL133243.1, AL133243.2, AL133243.3, AL133320.2, AL133330.1, AL133346.1, AL133355.1, AL133368.2, AL133406.3, AL133419.1, AL133453.1, AL133499.1, AL135905.1, AL135936.1, AL136115.1, AL136115.2,
AL136131.2, AL136131.3, AL136141.1, AL136172.1, AL136295.2, AL136295.6, AL136295.7, AL136301.1, AL136309.4, AL136322.1, AL136376.1, AL136439.1, AL136460.1, AL136982.2, AL136982.3, AL136982.7, AL136984.1, AL136985.1, AL137002.1, AL137009.1, AL137060.3, AL137071.1, AL137078.1, AL137230.1, AL137246.1,
AL137798.1, AL137802.1, AL137802.2, AL137856.1, AL138689.1, AL138749.1, AL138762.1, AL138767.1, AL138820.1, AL138831.1, AL138831.2, AL138966.2, AL139022.2, AL139035.1, AL139099.1, AL139099.2, AL139099.4, AL139118.1, AL139120.1, AL139142.1, AL139193.1, AL139286.2, AL139287.1, AL139317.1, AL139317.3,
AL139383.1, AL139384.2, AL139407.1, AL139412.1, AL139807.1, AL157378.1, AL157392.3, AL157392.5, AL157762.1, AL157786.1, AL157813.1, AL157834.1, AL157888.1, AL157904.1, AL157932.1, AL157938.2, AL157944.1, AL158071.4, AL158071.5, AL158147.1, AL158151.3, AL158152.2, AL158163.1, AL158163.2, AL158206.1,
AL158211.2, AL158211.3, AL158801.3, AL158834.2, AL158835.2, AL159153.1, AL159169.3, AL159972.1, AL160004.1, AL160163.1, AL160291.1, AL160313.1, AL160313.2, AL160408.2, AL160411.1, AL161421.1, AL161431.1, AL161640.1, AL161668.1, AL161729.3, AL161734.1, AL161756.1, AL161757.2, AL161772.1, AL161896.1,
AL161909.2, AL161937.1, AL162171.1, AL162253.1, AL162258.2, AL162274.1, AL162274.2, AL162311.1, AL162311.3, AL162385.2, AL162386.2, AL162390.1, AL162412.1, AL162430.2, AL162497.1, AL162713.1, AL162725.2, AL162734.1, AL163953.1, AL352984.1, AL353052.2, AL353581.1, AL353651.2, AL353708.1, AL353732.1,
AL353771.1, AL353796.1, AL353801.3, AL353803.2, AL353803.4, AL353804.1, AL353804.2, AL354707.1, AL354726.1, AL354733.2, AL354811.1, AL354836.1, AL354861.3, AL354872.2, AL354892.1, AL354919.2, AL354977.2, AL355001.2, AL355075.3, AL355075.4, AL355102.3, AL355112.1, AL355303.1, AL355312.2, AL355472.2,
AL355483.3, AL355490.2, AL355581.1, AL355802.3, AL355810.1, AL355834.1, AL355870.1, AL355974.2, AL356017.1, AL356019.1, AL356019.2, AL356310.1, AL356387.1, AL356488.2, AL356489.1, AL356608.1, AL356652.1, AL356756.1, AL356859.1, AL356966.1, AL357033.1, AL357054.4, AL357078.1, AL357078.2, AL357140.2,
AL357172.1, AL357314.1, AL357500.1, AL358115.1, AL358332.1, AL358334.3, AL358472.4, AL358473.1, AL358781.1, AL358790.1, AL358933.1, AL359232.1, AL359258.2, AL359317.1, AL359378.1, AL359382.1, AL359397.1, AL359397.2, AL359706.1, AL359711.2, AL359715.1, AL359745.1, AL359752.1, AL359764.1, AL359878.1,
AL359921.1, AL360012.1, AL360091.2, AL360181.1, AL360182.2, AL360219.1, AL365295.1, AL365318.1, AL365356.1, AL365434.1, AL365436.2, AL390195.1, AL390195.2, AL390728.5, AL390728.6, AL390816.2, AL390835.1, AL390961.1, AL390961.2, AL391069.1, AL391069.3, AL391095.3, AL391262.1, AL391335.1, AL391704.1,
AL391834.1, AL391834.2, AL391988.1, AL392046.1, AL392172.1, AL442071.1, AL442125.1, AL442125.2, AL442128.2, AL445190.1, AL445193.2, AL445218.1, AL445223.1, AL445248.1, AL445307.1, AL445471.2, AL445490.1, AL445531.1, AL445584.2, AL445645.1, AL445649.1, AL445685.1, AL450003.1, AL450306.1, AL450426.1,
AL450992.1, AL451042.1, AL451049.1, AL451085.1, AL512347.1, AL512488.1, AL512604.3, AL512656.1, AL512791.1, AL513165.1, AL513211.1, AL513314.2, AL513327.1, AL513412.1, AL583722.1, AL583722.2, AL583722.4, AL583804.1, AL583805.2, AL583810.1, AL583839.1, AL589642.2, AL589935.1, AL590133.1, AL590302.1,
AL590438.1, AL590714.1, AL590787.1, AL590822.1, AL591721.1, AL591742.2, AL592146.1, AL592166.1, AL592211.1, AL592295.4, AL592435.2, AL592466.1, AL592494.1, AL596087.3, AL596094.1, AL596202.1, AL596247.1, AL596325.2, AL596451.1, AL603756.1, AL606519.1, AL606534.1, AL606534.2, AL606834.2, AL627171.1,
AL645608.1, AL645608.4, AL645608.7, AL645608.8, AL645939.4, AL645941.1, AL645941.3, AL662797.1, AL662844.3, AL662844.4, AL663074.1, AL671710.1, AL683887.1, AL691403.2, AL691432.2, AL713965.1, AL731563.2, AL731566.3, AL732292.2, AL807752.3, AL928654.2, AL929236.1, AL929472.3, ALAS1, ALB,
ALCAM, ALDH1A2, ALDH1A3-AS1, ALDH1L1, ALDH1L2, ALDH3A2, ALDH3B1, ALDH4A1, ALDH6A1, ALDH7A1, ALDH8A1, ALDOA, ALDOC, ALG1, ALG10, ALG10B, ALG11, ALG12, ALG13, ALG14, ALG2, ALG3, ALG3P1, ALG5, ALG6,
ALG8, ALG9, ALKAL2, ALKBH1, ALKBH2, ALKBH3, ALKBH3-AS1, ALKBH5, ALKBH6, ALKBH7, ALKBH8, ALMS1, ALOX12, ALOX12B, ALOXE3, ALPK1, ALPK2, ALS2, ALYREF, AMANZI, AMBRA1, AMD1, AMDHD1, AMDHD2, AMER1,
AMFR, AMH, AMIGO2, AMIGO3, AMMECR1, AMMECR1L, AMN, AMN1, AMN1-AS1, AMOT, AMOTL1, AMOTL2, AMPD1, AMPD2, AMPD3, AMPH, AMT, AMY2A, AMY2B, AMZ1, AMZ2, AMZ2P1, ANAPC1, ANAPC10, ANAPC11,
ANAPC13, ANAPC15, ANAPC15P2, ANAPC16, ANAPC1P2, ANAPC2, ANAPC4, ANAPC5, ANAPC7, ANG, ANGEL1, ANGEL2, ANGPT1, ANGPTL5, ANGPTL6, ANK2, ANK3, ANKAR, ANKEF1, ANKFY1, ANKH, ANKHD1, ANKHD1-DT, ANKHD1-EIF4EBP3, ANKIB1,
ANKLE2, ANKMY1, ANKMY2, ANKRA2, ANKRD10, ANKRD11, ANKRD11-AS2, ANKRD11-DT, ANKRD12, ANKRD13A, ANKRD13B, ANKRD13C, ANKRD13C-DT, ANKRD13D, ANKRD16, ANKRD17, ANKRD17-DT, ANKRD18B, ANKRD20A8P, ANKRD22, ANKRD24, ANKRD26, ANKRD26P4, ANKRD27, ANKRD28,
ANKRD29, ANKRD31, ANKRD33B, ANKRD33BP1, ANKRD36, ANKRD36B, ANKRD36C, ANKRD37, ANKRD40, ANKRD42, ANKRD42-DT, ANKRD44, ANKRD46, ANKRD49, ANKRD49P2, ANKRD50, ANKRD52, ANKRD54, ANKRD55, ANKRD6, ANKRD62, ANKRD7, ANKRD9, ANKS1A, ANKS1B,
ANKS3, ANKS6, ANKUB1, ANKZF1, ANLN, ANO10, ANO2, ANO4, ANO6, ANO7, ANP32A, ANP32B, ANP32E, ANPEP, ANTKMT, ANTXR1, ANTXR2, ANXA1, ANXA11, ANXA13, ANXA2, ANXA2R, ANXA2R-AS1, ANXA3, ANXA4,
ANXA5, ANXA7, ANXA8, ANXA9, AOAH, AOPEP, AOX1, AOX2P, AP000282.1, AP000350.5, AP000640.1, AP000692.2, AP000757.2, AP000766.1, AP000769.2, AP000781.1, AP000864.1, AP000873.3, AP000873.4, AP000893.2, AP000894.4, AP000897.1, AP000907.2, AP000915.2, AP000936.1,
AP000943.1, AP000962.1, AP001062.2, AP001107.3, AP001107.5, AP001116.1, AP001157.1, AP001160.2, AP001160.3, AP001172.2, AP001208.1, AP001267.1, AP001267.2, AP001269.4, AP001363.2, AP001412.1, AP001429.1, AP001432.1, AP001437.1, AP001439.1, AP001442.1, AP001453.1, AP001464.1, AP001469.2, AP001469.3,
AP001505.1, AP001619.1, AP001619.2, AP001775.2, AP001893.1, AP001922.6, AP001970.1, AP001972.2, AP002340.1, AP002360.2, AP002433.1, AP002478.2, AP002518.2, AP002770.1, AP002807.1, AP002812.2, AP002907.1, AP003027.1, AP003059.1, AP003059.2, AP003064.2, AP003068.3, AP003086.1, AP003096.1, AP003119.1,
AP003119.3, AP003351.1, AP003400.1, AP003419.2, AP003419.3, AP003467.1, AP003471.1, AP003472.2, AP003486.1, AP003550.1, AP003680.1, AP003900.1, AP004609.3, AP005136.3, AP005262.2, AP005264.4, AP005329.2, AP005432.2, AP006248.4, AP006287.2, AP006621.1, AP006623.1, AP1AR, AP1B1, AP1G1,
AP1G2, AP1M1, AP1S1, AP1S3, AP2A1, AP2A2, AP2B1, AP2M1, AP2S1, AP3B1, AP3D1, AP3M1, AP3M2, AP3S1, AP3S1P1, AP3S2, AP4B1, AP4B1-AS1, AP4E1, AP4M1, AP4S1, AP5B1, AP5M1, AP5S1, AP5Z1,
APAF1, APBA1, APBA2, APBA3, APBB1IP, APBB2, APBB3, APC, APCDD1L, APCDD1L-DT, APEH, APELA, APEX1, APEX2, APH1A, APH1B, API5, APLF, APLP1, APLP2, APMAP, APOBEC3G, APOBEC4, APOC2, APOE,
APOH, APOM, APP, APP-DT, APPBP2, APPL1, APPL2, APRT, APTR, APTX, AQP11, AQP3, AQP5, AQP5-AS1, AQP6, AQP7, AQR, ARAP1, ARAP3, ARB2A, ARC, ARCN1, AREL1, ARF1, ARF3,
ARF4, ARF5, ARF6, ARFGAP1, ARFGAP2, ARFGAP3, ARFGEF1, ARFGEF1-DT, ARFGEF2, ARFGEF3, ARFIP1, ARFIP2, ARFRP1, ARGLU1, ARHGAP1, ARHGAP10, ARHGAP11A, ARHGAP11B-DT, ARHGAP12, ARHGAP15, ARHGAP17, ARHGAP18, ARHGAP19, ARHGAP21, ARHGAP22,
ARHGAP23, ARHGAP24, ARHGAP25, ARHGAP26, ARHGAP27, ARHGAP27P1-BPTFP1-KPNA2P3, ARHGAP28, ARHGAP29, ARHGAP29-AS1, ARHGAP31, ARHGAP31-AS1, ARHGAP32, ARHGAP33, ARHGAP35, ARHGAP4, ARHGAP42, ARHGAP44, ARHGAP45, ARHGAP5, ARHGAP9, ARHGDIA, ARHGDIB, ARHGEF1, ARHGEF10, ARHGEF11,
ARHGEF12, ARHGEF16, ARHGEF17, ARHGEF17-AS1, ARHGEF2, ARHGEF2-AS2, ARHGEF25, ARHGEF26-AS1, ARHGEF28, ARHGEF3, ARHGEF37, ARHGEF38, ARHGEF39, ARHGEF4, ARHGEF40, ARHGEF6, ARHGEF7, ARHGEF9, ARID1A, ARID1B, ARID2, ARID3A, ARID3B, ARID4A, ARID4B,
ARID5A, ARID5B, ARIH1, ARIH2, ARIH2OS, ARL1, ARL13A, ARL13B, ARL14, ARL14EP, ARL14EPL, ARL15, ARL16, ARL2, ARL2-SNX15, ARL2BP, ARL2BPP10, ARL2BPP5, ARL3, ARL4A, ARL4C, ARL5A, ARL5B, ARL6, ARL6IP1

Factor: SSRP1 (structure specific recognition protein 1)
